GO term: granulocyte migration
Species: Homo sapiens
Database: Gene Ontology annotations
Description: The movement of a granulocyte within or between different tissues and organs of the body.
Identifier: GO:0097530
Parent terms: is a myeloid leukocyte migration
Child terms with annotated genes: granulocyte chemotaxis (69); eosinophil migration (20); neutrophil migration (56)
Aspect: biological process
Evidence codes: IEA electronic annotation; IMP mutant phenotype

Genes annotated directly (2):
- IL17A (interleukin 17A): involved in, IEA
- JAM3 (junctional adhesion molecule 3): involved in, IMP (occurs in retinal pigment epithelial cell) PMID:19060272

Further genes annotated to more specific terms (79):
ADGRE2, ANXA1, BSG, CCL1, CCL11, CCL13, CCL16, CCL19, CCL2, CCL21, CCL22, CCL24, CCL25, CCL26, CCL27, CCL28, CCL3, CCL4, CCL4L1, CCL5, CCL7, CCL8, CD177, CD300H, CKLF,
CX3CL1, CXADR, CXCL10, CXCL13, CXCL17, CXCL3, CXCL5, CXCL6, CXCL8, CXCL9, CXCR1, CXCR2, DAPK2, DPEP1, EDN2, EDN3, EMP2, GBF1, GP2, GPR35, IL17RA, IL17RC, IRAK4, ITGB2, JAGN1,
JAML, LGALS3, PDE4B, PECAM1, PF4, PF4V1, PIK3CA, PIK3CD, PIK3CG, PIKFYVE, PIP5K1C, PLA2G1B, PPBP, PPIA, PPIB, PRTN3, S100A12, S100A8, S100A9, SAA1, SCG2, SRP54, SYK, TGFB2, TREM1,
UMOD, VEGFA, WDR1, XCL1
